# CADOES1

Organism: Homo sapiens
Source: Harmonizome dataset CCLE Cell Line Gene CNV Profiles
Set type: cell line
Association: gene-cell line associations by copy number variation of gene across cell lines
Measurement: copy number variation by microarray

High copy number (171):
CFAP418-AS1, TRIM6-TRIM34, TRIM6, MIR181A1HG, SCRT2, CHRNA7, MIR548AI, MSN, LRCH1, CTDSPL, MORC4, SLC25A21, PIP5K1B, CFH, VRK3, BAHCC1, SNRNP25, LIN52, DCDC2, GNAQ, RHBDF1, FGFR1, CNTN6, LMCD1-AS1, LINC01060,
CDH7, ACYP2, XKR6, SV2C, PRKG1, DPP10, PARD3B, IL1RN, CDC73, PTCH1, VIRMA, RNASEH2B, TNXB, TMTC2, MACROD2, GAB1, FOXD4L5, SI, SPAG16, MTFR1, ARMC1, LOC401463, BHLHE22, LINC00251, FOXD4L3,
LINC00967, CRH, PTTG3P, SNORD87, SNHG6, MCMDC2, TCF24, COPS5, PPP1R42, TEC, ZNG1E, TCTN2, PDE7A, POTEM, CYP7B1, LINC01299, PREX2, RRS1, MIR124-2, MIR124-2HG, RRS1-DT, ADHFE1, NCAM2, CCDC88A, MOS,
CHCHD7, DNAJC5B, TRIM55, KLRC2, LOC286189, VCPIP1, C8orf44, VXN, SGK3, C8orf44-SGK3, MYBL1, OR2V1, SDK1, LOC100505718, SNORD54, RPS20, MIR548H4, LINC00968, PENK, BPNT2, CSPP1, CCDC144BP, LOC401134, LINC01289, TMEM68,
C8orf34, LOC100507651, LOC286177, LINC00588, ARFGEF1, SDR16C5, APBA1, PRDM14, UBXN2B, CYP7A1, CA8, SBF1P1, RAB2A, SLCO5A1, FRMPD2B, LYN, NKAIN3, GGH, TTPA, LOC100130298, SDCBP, FAM110B, XKR4, TGS1, PLAG1,
SULF1, XKR9, LACTB2, TRAM1, LOC286190, NSMAF, NCOA2, CHD7, GALNTL6, ADGRG7, YTHDF3, TOX, MIR4470, CEP85L, ASPH, PLN, LINC02906, FSBP, RHBDD3, RAD54B, EMID1, TMEM67, SFMBT1, BTNL3, EWSR1,
KREMEN1, CIBAR1, TRIQK, GEM, CDH17, RBM12B, RBM12B-AS1, SNAR-B2, SNAR-B1, SNAR-D, MSC, MIR378D2, PDP1, TRPA1, TMSB15B, CIBAR1-DT, FLJ46284, MIR4435-2HG, LOC100132891, CLVS1, RGPD4-DT

Low copy number (140):
- SBNO1 (strawberry notch homolog 1)
- AKIRIN1 (akirin 1)
- PTX4 (pentraxin 4)
- MAPK8IP3 (mitogen-activated protein kinase 8 interacting protein 3)
- GUCA1C (guanylate cyclase activator 1C)
- GRIK1 (glutamate ionotropic receptor kainate type subunit 1)
- SLC22A5 (solute carrier family 22 member 5)
- FAM86EP (family with sequence similarity 86 member E, pseudogene)
- NFATC1 (nuclear factor of activated T cells 1)
- LINC00507 (long independently transcribed non-coding RNA 507)
- ORM1 (orosomucoid 1)
- ZNF321P (zinc finger protein 321, pseudogene)
- ZNF320 (zinc finger protein 320)
- ZNF701 (zinc finger protein 701)
- ZNF137P (zinc finger protein 137, pseudogene)
- ZNF611 (zinc finger protein 611)
- VN1R2 (vomeronasal 1 receptor 2)
- ZNF347 (zinc finger protein 347)
- GABRG3 (gamma-aminobutyric acid type A receptor subunit gamma3)
- ZNF600 (zinc finger protein 600)
- ERVV-1 (endogenous retrovirus group V member 1, envelope)
- NLRP11 (NLR family pyrin domain containing 11)
- F11-AS1 (F11 antisense RNA 1)
- SYT14P1 (synaptotagmin 14 pseudogene 1)
- ZNF677 (zinc finger protein 677)
- ZNF665 (zinc finger protein 665)
- ERVV-2 (endogenous retrovirus group V member 2, envelope)
- LINC02880 (long independently transcribed non-coding RNA 2880)
- ZNF702P (zinc finger protein 702, pseudogene)
- ZNF816 (zinc finger protein 816)
- ZNF816-ZNF321P (ZNF816-ZNF321P readthrough)
- BAIAP2 (BAR/IMD domain containing adaptor protein 2)
- LOC550113 (uncharacterized LOC550113)
- ZNF160 (zinc finger protein 160)
- ZNF415 (zinc finger protein 415)
- ZNF468 (zinc finger protein 468)
- LYPD6B (LY6/PLAUR domain containing 6B)
- TMPRSS11F (transmembrane serine protease 11F)
- ZNF385D (zinc finger protein 385D)
- ABCC1 (ATP binding cassette subfamily C member 1 (ABCC1 blood group))
- EIF3B (eukaryotic translation initiation factor 3 subunit B)
- ERCC2 (ERCC excision repair 2, TFIIH core complex helicase subunit)
- GRIN2A (glutamate ionotropic receptor NMDA type subunit 2A)
- ZNF83 (zinc finger protein 83)
- GSTM2 (glutathione S-transferase mu 2)
- ASB13 (ankyrin repeat and SOCS box containing 13)
- ANKRD20A5P (ankyrin repeat domain 20 family member A5, pseudogene)
- CIDEA (cell death inducing DFFA like effector a)
- CEP76 (centrosomal protein 76)
- AFG3L2 (AFG3 like matrix AAA peptidase subunit 2)
- TUBB6 (tubulin beta 6 class V)
- PTPN2 (protein tyrosine phosphatase non-receptor type 2)
- PSMG2 (proteasome assembly chaperone 2)
- NAPG (NSF attachment protein gamma)
- VAPA (VAMP associated protein A)
- MIR3156-2 (microRNA 3156-2)
- CXADRP3 (CXADR pseudogene 3)
- CHMP1B (charged multivesicular body protein 1B)
- TWSG1 (twisted gastrulation BMP signaling modulator 1)
- RALBP1 (ralA binding protein 1)
- NDUFV2 (NADH:ubiquinone oxidoreductase core subunit V2)
- CYP4F35P (cytochrome P450 family 4 subfamily F member 35, pseudogene)
- BANP (BTG3 associated nuclear protein)
- MIR4526 (microRNA 4526)
- ZNF28 (zinc finger protein 28)
- PRELID3A (PRELI domain containing 3A)
- SEH1L (SEH1 like nucleoporin)
- RAB12 (RAB12, member RAS oncogene family)
- SPIRE1 (spire type actin nucleation factor 1)
- TXNDC2 (thioredoxin domain containing 2)
- DAB1 (DAB adaptor protein 1)
- LINC00470 (long independently transcribed non-coding RNA 470)
- ADCYAP1 (adenylate cyclase activating polypeptide 1)
- TYMS (thymidylate synthetase)
- TYMSOS (TYMS opposite strand RNA)
- CLUL1 (clusterin like 1)
- TPSG1 (tryptase gamma 1)
- CETN1 (centrin 1)
- POTEC (POTE ankyrin domain family member C)
- MPPE1 (metallophosphoesterase 1)
- PPP4R1 (protein phosphatase 4 regulatory subunit 1)
- NDC80 (NDC80 kinetochore complex component)
- USP14 (ubiquitin specific peptidase 14)
- THOC1 (THO complex subunit 1)
- LRRC30 (leucine rich repeat containing 30)
- MIR5190 (microRNA 5190)
- LDLRAD4-AS1 (LDLRAD4 antisense RNA 1)
- LOC100192426 (uncharacterized LOC100192426)
- METTL4 (methyltransferase 4, N6-adenosine)
- CEP192 (centrosomal protein 192)
- YES1 (YES proto-oncogene 1, Src family tyrosine kinase)
- EIF2D (eukaryotic translation initiation factor 2D)
- CBX3P2 (CBX3 pseudogene 2)
- SMCHD1 (structural maintenance of chromosomes flexible hinge domain containing 1)
- GNAL (G protein subunit alpha L)
- MTCL1 (microtubule crosslinking factor 1)
- ANKRD12 (ankyrin repeat domain 12)
- MC2R (melanocortin 2 receptor)
- ZNF519 (zinc finger protein 519)
- MC5R (melanocortin 5 receptor)
- LINC00668 (long independently transcribed non-coding RNA 668)
- CARMIL1 (capping protein regulator and myosin 1 linker 1)
- MYL12B (myosin light chain 12B)
- ARHGAP28 (Rho GTPase activating protein 28)
- LINC00526 (long independently transcribed non-coding RNA 526)
- APCDD1 (APC down-regulated 1)
- ROCK1P1 (Rho associated coiled-coil containing protein kinase 1 pseudogene 1)
- DLGAP1-AS1 (DLGAP1 antisense RNA 1)
- MIMS1 (mitochondrial inner membrane structural 1)
- LOC727896
- LPIN2 (lipin 2)
- MIR3976 (microRNA 3976)
- TMEM200C (transmembrane protein 200C)
- MYL12A (myosin light chain 12A)
- PDE4B (phosphodiesterase 4B)
- AKAIN1 (A-kinase anchor inhibitor 1)
- DLGAP1-AS3 (DLGAP1 antisense RNA 3)
- MIR4317 (microRNA 4317)
- CACNA1H (calcium voltage-gated channel subunit alpha1 H)
- LINC00667 (long independently transcribed non-coding RNA 667)
- ANKRD30B (ankyrin repeat domain 30B)
- TGIF1 (TGFB induced factor homeobox 1)
- ZBTB14 (zinc finger and BTB domain containing 14)
- RNMT (RNA guanine-7 methyltransferase)
- MYOM1 (myomesin 1)
- KIRREL3 (kirre like nephrin family adhesion molecule 3)
- DLGAP1-AS5 (DLGAP1 antisense RNA 5)
- EPB41L3 (erythrocyte membrane protein band 4.1 like 3)
- EMILIN2 (elastin microfibril interfacer 2)
- RAB31 (RAB31, member RAS oncogene family)
- ORM2 (orosomucoid 2)
- PIEZO2 (piezo type mechanosensitive ion channel component 2)
- LAMA1 (laminin subunit alpha 1)
- SGK1 (serum/glucocorticoid regulated kinase 1)
- ENOSF1 (enolase superfamily member 1)
- PKD1L2 (polycystin 1 like 2 (gene/pseudogene))
- C18orf61 (uncharacterized LOC497259)
- CYP2A6 (cytochrome P450 family 2 subfamily A member 6)
- MIR3976HG (MIR3976 host gene)
- LDLRAD4 (low density lipoprotein receptor class A domain containing 4)
